Organism: Schizosaccharomyces pombe
Source: PomBase single-locus phenotype annotations

Genes whose perturbation gives this phenotype (5):
- spn4 (septin Spn4): spn4delta (deletion, microscopy) PMID:20123972
- spn2 (septin spn2): spn2delta (deletion, microscopy) PMID:20123972
- pom1 (DYRK family cell polarity protein kinase Pom1): pom1delta (deletion, microscopy) PMID:11950884
- spn3 (mitotic septin Spn3): spn3delta (deletion, microscopy) PMID:20123972
- spn1 (septin Spn1): spn1delta (deletion, microscopy) PMID:20123972

Phenotype: dispersed actin cortical patch localization during mating
A physical cellular phenotype in which actin cortical patches are localized throughout the cell cortex during mating. Normally, actin cortical patches concentrate in the mating projection tip and conjugation bridge during cell fusion, and then disperse after karyogamy.
Identifier: FYPO:0006772
Synonyms: delocalised actin cortical patches during mating; delocalized actin cortical patches during mating; depolarized actin cortical patch localization during mating; dispersed actin cortical patch localisation during mating; dispersed actin cortical patch localization during conjugation with cellular fusion; dispersed actin patch localization during mating
Parent terms: is a mislocalized actin cortical patches
